GO term: neuron apoptotic process
Species: Macaca mulatta
Database: Gene Ontology annotations
Description: Any apoptotic process in a neuron, the basic cellular unit of nervous tissue. Each neuron consists of a body, an axon, and dendrites. Their purpose is to receive, conduct, and transmit impulses in the nervous system.
Identifier: GO:0051402
Synonyms: apoptosis of neuronal cells; apoptosis of neurons; neuron programmed cell death by apoptosis; neuronal cell apoptosis; neuronal cell programmed cell death by apoptosis; programmed cell death of neuronal cells by apoptosis
Parent terms: is a apoptotic process
Child terms with annotated genes: neuron intrinsic apoptotic signaling pathway in response to oxidative stress (1); motor neuron apoptotic process (4)
Aspect: biological process
Evidence codes: IBA biological aspect of ancestor; IEA electronic annotation

Genes annotated directly (3):
- FAM162A (family with sequence similarity 162 member A): involved in, IBA; IEA
- MAP3K5 (mitogen-activated protein kinase kinase kinase 5): involved in, IEA; IBA
- TNFRSF21 (TNF receptor superfamily member 21): involved in, IBA; IEA

Genes annotated directly: involved in, IEA (10):
NAE1, ERBB3, NGFR, VPS54, TUBA4A, NLRP1, ATN1, NPR2, SLC1A1, TRPC5

Genes annotated directly: involved in, IBA (4):
- CDK5 (cyclin dependent kinase 5)
- DIABLO (diablo IAP-binding mitochondrial protein)
- LMTK1 (lemur tail kinase 1)
- LONRF2 (LON peptidase N-terminal domain and ring finger 2)

Further genes annotated to more specific terms (3):
NR3C1, ATF2, FAS
